GO term: cellular response to sterol
Species: Macaca mulatta
Database: Gene Ontology annotations
Description: Any process that results in a change in state or activity of a cell (in terms of movement, secretion, enzyme production, gene expression, etc.) as a result of a sterol stimulus.
Identifier: GO:0036315
Parent terms: is a response to sterol; is a cellular response to lipid; is a cellular response to oxygen-containing compound
Child terms with annotated genes: SREBP-SCAP complex retention in endoplasmic reticulum (2); cellular response to cholesterol (8)
Aspect: biological process
Evidence codes: IEA electronic annotation

Genes annotated directly (3):
- RORC (RAR related orphan receptor C): involved in, IEA
- RORA (RAR related orphan receptor A): involved in, IEA
- INSIG1 (insulin induced gene 1): involved in, IEA

Further genes annotated to more specific terms (9):
- GPLD1 (glycosylphosphatidylinositol specific phospholipase D1)
- GPR155 (G protein-coupled receptor 155)
- INSIG2 (insulin induced gene 2)
- LOC699486 (liver carboxylesterase 1)
- LRP6 (LDL receptor related protein 6)
- MLC1 (modulator of VRAC current 1)
- OSBPL7 (oxysterol binding protein like 7)
- PTCH1 (patched 1)
- SMO (smoothened, frizzled class receptor)
